HP_EMG_IMPAIRED_NEUROMUSCULAR_TRANSMISSION
Homo sapiens, MSigDB 2026.2.Hs, Human Phenotype Ontology

EMG: impaired neuromuscular transmission. An electromyographic finding associated with erratic or absent neuromuscular transmission with erratic, moment-to-moment changes in the shape of the motor unit potential (MUP). [https://orcid.org/0000-0002-0736-9199]

Exact source: HP:0100285

Members (31):
AGRN, ALG14, ALG2, BIN1, CACNA1D, CHAT, CHRNA1, CHRNB1, CHRND, CHRNE, COL13A1, COLQ, DPAGT1, GFPT1, GMPPB, LAMB2, LRP4, MUSK, MYL1, NOTCH2NLC, OPA1, RAPSN, RYR1, SCN4A, SLC5A7,
SPEG, SYT2, TEFM, TTN, UNC13A, VAMP1
